Organism: Pseudomonas aeruginosa PAO1
Source: Gene Ontology annotations
Aspect: molecular function
Evidence codes: IEA electronic annotation

Genes annotated directly: enables, IEA (4):
dhcA PA0226 PA0227 dhcB

GO term: 3-oxoadipate CoA-transferase activity
Catalysis of the reaction: 3-oxoadipate + succinyl-CoA = 3-oxoadipyl-CoA + succinate.
Identifier: GO:0047569
Parent terms: is a CoA-transferase activity
